# double-strand break repair via nonhomologous end joining (GO:0006303)

Organism: Saccharomyces cerevisiae
Source: YeastEnrichr library GO Biological Process 2018
Set type: genes annotated to a Gene Ontology biological process

Genes (29):
RSC2, DNL4, SIR3, PSO2, RAD27, FYV6, RSC8, SRS2, MCK1, POL1, YKU70, SIN3, POL2, LIF1, CDC28, YKU80, POL4, VPS75, SUB1, RSC30, IRC20, SIR2, SIR4, XRS2, DOA1,
MRE11, NEJ1, RAD50, RSC1
